Organism: Mus musculus
Source: Alliance of Genome Resources disease annotations
Evidence codes: IEA electronic annotation

Associated genes (1):
- Cep83 (centrosomal protein 83): implicated via orthology, IEA based on CEP83 (Hsa)

Disease: nephronophthisis 18
A nephronophthisis that has material basis in homozygous or compound heterozygous mutation in the CEP83 gene on chromosome 12q22.
Identifier: DOID:0111125
Synonyms: CEP83-RELATED CONDITION; NPHP18
Parent terms: is a nephronophthisis
